Organism: Homo sapiens
Source: Harmonizome dataset GeneRIF Biological Term Annotations
Set type: biological term
Association: gene-biological term associations from literature-supported statements describing functions of genes
Measurement: association by literature curation

Genes (260):
ABCA4, ADAMTS13, ADGRE5, ADK, ADM, ADORA2A, AGER, AHSG, AKT1, ALK, ALPL, ANG, ANXA1, APAF1, APOC1, APP, AQP1, AQP4, AR, ARF6, ARHGEF11, ARX, ATP2A2, ATP8B1, B2M,
BAG1, BCL2, BIRC5, BRAF, BRAP, BRCA1, BRCA2, BRMS1, BSG, C3, C4B, C9orf72, CACNA1A, CASP3, CAT, CCN2, CCR2, CCR3, CCR5, CCR6, CCR7, CD151, CD177, CD24, CD40LG,
CD44, CD55, CDHR5, CDKN2A, CEACAM1, CHAD, CHGA, CHI3L1, CLEC7A, CRP, CRYAA, CSF2, CST3, CTSB, CTTN, CXCL12, CXCR4, CYP11B2, DIO2, DIO3, DMPK, DRD1, DRD2, DRD3, DRD4,
DYSF, EBAG9, ECT2, EGFR, ERBB2, ESR1, ESR2, EWSR1, EZH2, F2, FASLG, FGF23, FGFR3, FLNA, FLT3, FN1, FOXL1, FOXP1, FUS, GALNT3, GJB2, GLUL, GNAS, GP1BA, GRN,
GSK3B, GSTM1, GSTP1, HAVCR1, HDAC1, HIF1A, HLA-G, HMGB1, HOXB9, HPCAL1, HRAS, HSPA5, HSPD1, IDS, IGF1, IGF1R, IKBKG, IL10, IL17A, IL18, IL18BP, IL18R1, IL1B, IL33R, IL6,
JAK2, JAM3, KCNJ10, KCNK3, KDR, KLK15, KRAS, LGALS1, LMX1B, LOC643387, LRRK2, MAML2, MAPK1, MAPK14, MAPK3, MAPT, MBL2, MED12, MEFV, MET, MGP, MIR155, MIR214, MKI67, MLPH,
MME, MMP14, MMP2, MMP9, MSLN, MTNR1A, MUC1, MUC2, MUC5AC, MYC, MYH2, MYH7, MYOC, MYOD1, MYOT, NFKB1, NGF, NGFR, NKX2-5, NME1, NOD2, NOS2, NOS3, NOTCH3, NR1H4,
NR3C1, NRAS, NREP, OPTN, OR51E2, PAX2, PDGFB, PDPN, PEBP1, PGR, PIN1, PLAC1, PLAUR, PRKACA, PRKCA, PRKCI, PRKN, PRNP, PSEN1, PTEN, PTK2, PTN, PTPN11, PTX3, RAB27A,
RAP1A, RASSF1, RDH12, RECK, REL, RLN2, ROBO3, ROBO4, RPGR, RPTOR, RYR2, RYR3, S1PR2, SELE, SERPINB5, SLC2A1, SLC4A11, SLC6A3, SMAD2, SMAD3, SMARCA4, SNCA, SNRNP70, SOAT2, SOD1,
SPG11, SPOP, SRD5A2, SST, TAC1, TARDBP, TEK, TGFB1, TGFB2, TGFB3, TGFBR2, TGFBR3, TIMP1, TLR3, TNC, TNF, TNFRSF11B, TNFRSF12A, TNFSF10, TNFSF12, TNFSF13B, TNKS2, TOP2A, TP53, TREM1,
TRPA1, TRPM8, TTR, TWIST1, TYMS, VDR, VEGFA, VHL, YWHAQ, ZEB1

Gene list: pathologic
